GO term: protein farnesyltransferase activity
Species: Bos taurus
Database: Gene Ontology annotations
Description: Catalysis of the reaction: L-cysteinyl-[protein] + (2E,6E)-farnesyl diphosphate = S-(2E,6E)-farnesyl-L-cysteinyl-[protein] + diphosphate.
Identifier: GO:0004660
Synonyms: protein-cysteine farnesyltransferase activity
Parent terms: is a protein prenyltransferase activity
Aspect: molecular function
Evidence codes: IBA biological aspect of ancestor; IEA electronic annotation; ISS sequence or structural similarity

Genes annotated directly (2):
- FNTA (farnesyltransferase, CAAX box, subunit alpha): contributes to, IEA; IBA | enables, IEA; ISS
- FNTB (farnesyltransferase, CAAX box, beta): contributes to, IEA; IBA | enables, IEA; ISS
